GO term: distal dendrite
Species: Rattus norvegicus
Database: Gene Ontology annotations
Description: The dendrite of the dendritic tree that is farthest away from the neuronal cell body (the soma).
Identifier: GO:0150002
Parent terms: is a dendrite
Child terms with annotated genes: apical distal dendrite (1)
Aspect: cellular component
Evidence codes: IDA direct assay

Genes annotated directly (2):
- Map2 (microtubule-associated protein 2): located in, IDA (part of Purkinje cell; part of cerebellum) PMID:3835499
- Slc1a1 (solute carrier family 1 member 1): located in, IDA (part of pyramidal neuron) PMID:9542890
